GO term: regulation of potassium:proton exchanging ATPase activity
Species: Mus musculus
Database: Gene Ontology annotations
Description: Any process that modulates the frequency, rate or extent of hydrogen:potassium-exchanging ATPase activity.
Identifier: GO:1904451
Synonyms: regulation of (K+ + H+)-ATPase activity; regulation of ATP phosphohydrolase (H+/K+-exchanging); regulation of H+-K+-ATPase activity; regulation of H+/K(+)-ATPase activity; regulation of H+/K(+)-exchanging ATPase activity; regulation of H+/K+-ATPase activity
Parent terms: is a regulation of proton transport; is a regulation of transmembrane transporter activity; is a regulation of ATP-dependent activity
Aspect: biological process
Evidence codes: IDA direct assay

Genes annotated directly (1):
- Nr3c2 (nuclear receptor subfamily 3, group C, member 2): involved in, IDA PMID:24206662
